Cell type: Progenitor cells, Blood
Species: Mus musculus
Database: singleCellBase
Subtypes: Early mesenchymal progenitors; Early progenitor cells; Erythroid; Hepatic progenitors; Late mesenchymal progenitors; Lineage committed progenitors; Mesenchymal progenitors; Multipotent progenitors (mpps); Thyroid and lung progenitors
Papers: Single cell transcriptomics identifies a unique adipose lineage cell population that regulates bone marrow environment | Robust hematopoietic specification requires the ubiquitous Sp1 and Sp3 transcription factors | Combined single-cell and spatial transcriptomics reveal the molecular, cellular and spatial bone marrow niche organization | Defining murine organogenesis at single-cell resolution reveals a role for the leukotriene pathway in regulating blood progenitor formation | Focal adhesion protein Kindlin-2 regulates bone homeostasis in Mouse
Tissue: Blood

Markers, PMID 32286228 (5):
Cd34, Clec3b, Ly6a, Mfap5, Thy1

Markers, PMID 31164147 (1):
Cd34

Markers, PMID 31871321 (2):
- Ptprc (protein tyrosine phosphatase receptor type C)
- Tfrc (transferrin receptor)

Markers, PMID 29311656 (3):
- Ca4 (carbonic anhydrase 4)
- Cdkn1c (cyclin dependent kinase inhibitor 1C)
- Ttr (transthyretin)

Markers, PMID 32286228 (2):
Ostn Tnn

Markers, PMID 32286228 (1):
- Hey1 (hairy/enhancer-of-split related with YRPW motif 1)

Markers, PMID 31934494 (3):
- Mcam (melanoma cell adhesion molecule)
- Nes (nestin)
- Cxcl12 (C-X-C motif chemokine ligand 12)

Markers, PMID 32413320 (3):
- Kit (Kit proto-oncogene receptor tyrosine kinase)
- Sca1
- Slamf1 (signaling lymphocytic activation molecule family member 1)

Markers, PMID 29921301 (2):
- Cd34 (CD34 antigen)
- Kit (Kit proto-oncogene receptor tyrosine kinase)

Markers, PMID 29311656 (3):
- Ca4 (carbonic anhydrase 4)
- Tagln2 (transgelin 2)
- Trh (thyrotropin releasing hormone)
